Organism: Bos taurus
Source: Gene Ontology annotations
Aspect: biological process
Evidence codes: IEA electronic annotation

Genes annotated directly (1):
- SYK (spleen associated tyrosine kinase): involved in, IEA

Further genes annotated to more specific terms (2):
- ITGAM (integrin subunit alpha M)
- CD177 (CD177 molecule)

GO term: regulation of neutrophil degranulation
Any process that modulates the frequency, rate, or extent of neutrophil degranulation.
Identifier: GO:0043313
Synonyms: regulation of neutrophil granule exocytosis
Parent terms: is a regulation of myeloid leukocyte mediated immunity; is a regulation of leukocyte degranulation; is a regulation of immune response
Regulates: regulates neutrophil degranulation
Child terms with annotated genes: positive regulation of neutrophil degranulation (2)
